Organism: Homo sapiens
Source: MSigDB 2026.2.Hs, GO cellular component

Members (25):
- LUM (lumican)
- COL1A2 (collagen type I alpha 2 chain)
- COL9A3 (collagen type IX alpha 3 chain)
- COL3A1 (collagen type III alpha 1 chain)
- COL8A2 (collagen type VIII alpha 2 chain)
- COL27A1 (collagen type XXVII alpha 1 chain)
- COL9A2 (collagen type IX alpha 2 chain)
- COL8A1 (collagen type VIII alpha 1 chain)
- COL1A1 (collagen type I alpha 1 chain)
- COL26A1 (collagen type XXVI alpha 1 chain)
- COL14A1 (collagen type XIV alpha 1 chain)
- COL5A2 (collagen type V alpha 2 chain)
- COL12A1 (collagen type XII alpha 1 chain)
- COL22A1 (collagen type XXII alpha 1 chain)
- COL20A1 (collagen type XX alpha 1 chain)
- COL24A1 (collagen type XXIV alpha 1 chain)
- COL10A1 (collagen type X alpha 1 chain)
- COL11A2 (collagen type XI alpha 2 chain)
- COL2A1 (collagen type II alpha 1 chain)
- COL5A1 (collagen type V alpha 1 chain)
- COL21A1 (collagen type XXI alpha 1 chain)
- COL9A1 (collagen type IX alpha 1 chain)
- COL5A3 (collagen type V alpha 3 chain)
- COL16A1 (collagen type XVI alpha 1 chain)
- COL11A1 (collagen type XI alpha 1 chain)

Set: GOCC_COLLAGENOUS_COMPONENT_OF_INTERSTITIAL_MATRIX
collagenous component of interstitial matrix
Exact source: GO:0140152
